extracellular region (GO:0005576) (part 2 of 2)
Homo sapiens, miEAA, GO Annotations indirect mature

microRNAs, continued:
hsa-miR-4653-3p, hsa-miR-3612, hsa-miR-3064-3p, hsa-miR-6499-3p, hsa-miR-3128, hsa-miR-4528, hsa-miR-548z, hsa-miR-6884-3p, hsa-miR-4649-5p, hsa-miR-3190-5p, hsa-miR-183-5p, hsa-miR-4514, hsa-miR-1291, hsa-miR-24-2-5p, hsa-miR-325, hsa-miR-4699-5p, hsa-miR-548ah-3p, hsa-miR-25-3p, hsa-miR-4291, hsa-miR-4329, hsa-miR-154-5p, hsa-miR-3614-5p, hsa-miR-581, hsa-miR-6800-3p, hsa-miR-3915,
hsa-miR-4501, hsa-miR-492, hsa-miR-4420, hsa-miR-4677-3p, hsa-miR-7111-3p, hsa-miR-585-5p, hsa-miR-506-5p, hsa-miR-500b-5p, hsa-miR-3934-5p, hsa-miR-519c-3p, hsa-miR-6802-3p, hsa-miR-1468-3p, hsa-miR-7704, hsa-miR-138-1-3p, hsa-miR-5191, hsa-miR-5011-3p, hsa-miR-548az-3p, hsa-miR-3659, hsa-miR-4754, hsa-miR-509-3p, hsa-miR-6811-5p, hsa-miR-3120-3p, hsa-miR-206, hsa-miR-135a-3p, hsa-miR-887-3p,
hsa-miR-6881-3p, hsa-miR-6788-5p, hsa-miR-3689b-3p, hsa-miR-6857-5p, hsa-miR-516b-3p, hsa-miR-656-5p, hsa-miR-92b-5p, hsa-miR-4691-5p, hsa-miR-3651, hsa-miR-199b-3p, hsa-miR-5197-3p, hsa-miR-4298, hsa-miR-549a-3p, hsa-miR-764, hsa-miR-675-3p, hsa-miR-1-5p, hsa-miR-6823-3p, hsa-miR-548ad-5p, hsa-miR-6800-5p, hsa-miR-5581-3p, hsa-miR-1286, hsa-miR-5687, hsa-miR-466, hsa-miR-5585-5p, hsa-miR-132-5p,
hsa-miR-4725-3p, hsa-miR-210-3p, hsa-miR-192-3p, hsa-miR-139-3p, hsa-miR-6796-5p, hsa-miR-6765-3p, hsa-miR-6503-3p, hsa-miR-376c-3p, hsa-miR-6895-3p, hsa-miR-6807-5p, hsa-miR-4442, hsa-miR-320a-3p, hsa-miR-95-5p, hsa-miR-503-5p, hsa-miR-106b-5p, hsa-miR-6769a-5p, hsa-miR-6856-5p, hsa-miR-8067, hsa-miR-5787, hsa-miR-4769-5p, hsa-miR-372-3p, hsa-miR-4271, hsa-miR-6500-3p, hsa-miR-6728-3p, hsa-miR-518a-5p,
hsa-miR-3690, hsa-miR-4772-3p, hsa-miR-6818-5p, hsa-miR-6891-3p, hsa-miR-514b-3p, hsa-miR-675-5p, hsa-miR-301a-5p, hsa-miR-328-5p, hsa-miR-433-5p, hsa-miR-519d-3p, hsa-miR-4720-3p, hsa-miR-548h-3p, hsa-miR-29b-3p, hsa-miR-5089-3p, hsa-miR-6780b-3p, hsa-miR-532-3p, hsa-miR-182-5p, hsa-miR-1207-5p, hsa-miR-4258, hsa-miR-6779-5p, hsa-miR-3688-5p, hsa-miR-518e-5p, hsa-miR-2117, hsa-miR-1247-3p, hsa-miR-600,
hsa-miR-8089, hsa-miR-5571-5p, hsa-miR-4440, hsa-miR-520e-3p, hsa-miR-4758-5p, hsa-miR-4755-5p, hsa-miR-7158-5p, hsa-miR-342-5p, hsa-miR-4666a-5p, hsa-miR-4457, hsa-miR-3181, hsa-miR-339-3p, hsa-miR-5091, hsa-miR-6515-5p, hsa-miR-3691-5p, hsa-miR-4456, hsa-miR-526a-5p, hsa-miR-3151-5p, hsa-miR-493-3p, hsa-miR-510-3p, hsa-miR-4486, hsa-miR-33a-3p, hsa-miR-5187-5p, hsa-miR-4319, hsa-miR-6868-3p,
hsa-miR-490-5p, hsa-miR-4489, hsa-miR-5696, hsa-miR-362-5p, hsa-miR-6075, hsa-miR-23b-5p, hsa-miR-5571-3p, hsa-miR-6088, hsa-miR-6749-3p, hsa-miR-508-5p, hsa-miR-199a-5p, hsa-miR-4425, hsa-miR-148b-3p, hsa-miR-762, hsa-miR-4704-3p, hsa-miR-552-3p, hsa-miR-769-3p, hsa-miR-135a-5p, hsa-miR-651-5p, hsa-miR-6744-5p, hsa-miR-188-3p, hsa-miR-548c-5p, hsa-miR-7851-3p, hsa-miR-593-3p, hsa-miR-6846-5p,
hsa-miR-4764-5p, hsa-miR-6766-3p, hsa-miR-2682-3p, hsa-miR-659-5p, hsa-miR-7161-5p, hsa-miR-4491, hsa-miR-6853-3p, hsa-miR-5000-3p, hsa-miR-4259, hsa-miR-625-3p, hsa-let-7b-3p, hsa-miR-16-5p, hsa-miR-3667-3p, hsa-miR-8082, hsa-miR-6886-5p, hsa-miR-4659b-3p, hsa-miR-4696, hsa-miR-708-5p, hsa-miR-548as-3p, hsa-miR-619-3p, hsa-miR-1913, hsa-miR-5190, hsa-miR-4645-5p, hsa-miR-617, hsa-miR-593-5p,
hsa-miR-4474-5p, hsa-miR-1910-3p, hsa-miR-128-3p, hsa-miR-3929, hsa-miR-151a-3p, hsa-miR-208b-3p, hsa-miR-203b-3p, hsa-miR-6806-3p, hsa-miR-548u, hsa-miR-548j-3p, hsa-miR-4796-5p, hsa-miR-548x-3p, hsa-miR-513b-5p, hsa-miR-3187-5p, hsa-miR-4306, hsa-miR-6504-5p, hsa-miR-454-3p, hsa-miR-199a-3p, hsa-miR-4717-5p, hsa-miR-1298-5p, hsa-miR-338-3p, hsa-miR-2277-3p, hsa-miR-4790-3p, hsa-miR-515-3p, hsa-miR-3135a,
hsa-miR-1255b-2-3p, hsa-miR-3616-3p, hsa-miR-655-3p, hsa-miR-523-5p, hsa-miR-4254, hsa-miR-5692a, hsa-miR-338-5p, hsa-miR-4765, hsa-miR-146b-5p, hsa-miR-6083, hsa-miR-4690-5p, hsa-miR-216a-5p, hsa-miR-3142, hsa-miR-6777-5p, hsa-miR-508-3p, hsa-miR-4714-3p, hsa-miR-6801-3p, hsa-miR-450a-5p, hsa-miR-498-5p, hsa-miR-2114-5p, hsa-miR-382-5p, hsa-miR-2110, hsa-miR-6804-3p, hsa-miR-4322, hsa-miR-34a-3p,
hsa-miR-10a-5p, hsa-miR-6770-3p, hsa-miR-5698, hsa-miR-1238-5p, hsa-miR-523-3p, hsa-miR-4468, hsa-miR-6830-3p, hsa-miR-4722-3p, hsa-miR-19a-3p, hsa-miR-8068, hsa-miR-4452, hsa-miR-7161-3p, hsa-miR-199b-5p, hsa-miR-548ay-5p, hsa-miR-6738-5p, hsa-miR-4667-5p, hsa-miR-6870-5p, hsa-miR-3137, hsa-miR-3664-5p, hsa-miR-6810-5p, hsa-miR-6841-3p, hsa-miR-296-5p, hsa-miR-548p, hsa-miR-499b-3p, hsa-miR-2355-5p,
hsa-miR-660-5p, hsa-miR-4695-3p, hsa-miR-433-3p, hsa-miR-6820-5p, hsa-miR-30c-2-3p, hsa-miR-6805-5p, hsa-miR-4743-5p, hsa-miR-4785, hsa-miR-369-5p, hsa-miR-4748, hsa-miR-6068, hsa-miR-4711-3p, hsa-miR-4493, hsa-miR-101-5p, hsa-miR-4423-3p, hsa-miR-3666, hsa-miR-937-3p, hsa-miR-33b-5p, hsa-miR-4500, hsa-miR-3617-3p, hsa-miR-4524a-3p, hsa-let-7e-5p, hsa-miR-6860, hsa-miR-6513-3p, hsa-miR-5690,
hsa-miR-1276, hsa-miR-935, hsa-miR-3941, hsa-miR-548f-3p, hsa-miR-6862-3p, hsa-miR-4307, hsa-miR-369-3p, hsa-miR-605-3p, hsa-miR-130b-3p, hsa-miR-200c-5p, hsa-miR-30e-3p, hsa-miR-4692, hsa-miR-30a-3p, hsa-miR-548ap-5p, hsa-miR-4687-3p, hsa-miR-1293, hsa-miR-3123, hsa-miR-4695-5p, hsa-miR-4471, hsa-miR-6776-3p, hsa-miR-3657, hsa-miR-548o-3p, hsa-miR-3074-5p, hsa-miR-6794-5p, hsa-miR-4447,
hsa-miR-4474-3p, hsa-miR-548ah-5p, hsa-miR-6513-5p, hsa-miR-3620-5p, hsa-miR-4735-5p, hsa-miR-3684, hsa-miR-6785-5p, hsa-miR-582-5p, hsa-miR-1264, hsa-miR-6733-3p, hsa-miR-138-2-3p, hsa-miR-1908-5p, hsa-miR-6836-3p, hsa-miR-129-5p, hsa-miR-3681-5p, hsa-miR-1237-3p, hsa-miR-633, hsa-miR-5088-3p, hsa-miR-4793-5p, hsa-miR-4786-3p, hsa-miR-7-2-3p, hsa-miR-193b-3p, hsa-miR-28-3p, hsa-miR-3126-3p, hsa-miR-186-3p,
hsa-miR-1288-5p, hsa-miR-6736-3p, hsa-miR-6505-5p, hsa-miR-1250-3p, hsa-miR-145-3p, hsa-miR-8062, hsa-miR-584-5p, hsa-miR-548k, hsa-miR-7703, hsa-miR-6814-3p, hsa-miR-6131, hsa-miR-4539, hsa-miR-302a-5p, hsa-miR-6789-3p, hsa-miR-4667-3p, hsa-miR-3175, hsa-miR-4498, hsa-miR-642b-3p, hsa-miR-6790-3p, hsa-miR-371a-5p, hsa-miR-3202, hsa-miR-375-3p, hsa-miR-6734-5p, hsa-miR-548d-3p, hsa-miR-890,
hsa-miR-5186, hsa-miR-548b-3p, hsa-miR-4513, hsa-miR-6511b-3p, hsa-miR-197-3p, hsa-miR-6886-3p, hsa-miR-4798-3p, hsa-miR-548aq-5p, hsa-miR-3944-5p, hsa-miR-3150b-5p, hsa-miR-6814-5p, hsa-miR-4771, hsa-miR-3664-3p, hsa-miR-362-3p, hsa-miR-1306-3p, hsa-miR-8077, hsa-miR-432-5p, hsa-miR-4311, hsa-miR-6760-3p, hsa-miR-892c-3p, hsa-miR-7-5p, hsa-miR-6872-3p, hsa-miR-487b-5p, hsa-miR-1252-5p, hsa-miR-4656,
hsa-miR-425-3p, hsa-miR-181d-3p, hsa-miR-653-3p, hsa-miR-556-3p, hsa-miR-5684, hsa-miR-6776-5p, hsa-miR-4428, hsa-miR-26b-5p, hsa-let-7g-5p, hsa-miR-511-3p, hsa-miR-7978, hsa-miR-1470, hsa-miR-6783-3p, hsa-miR-1471, hsa-miR-29a-3p, hsa-miR-624-3p, hsa-miR-7845-5p, hsa-miR-194-5p, hsa-miR-3692-3p, hsa-miR-4518, hsa-miR-4738-3p, hsa-miR-137-3p, hsa-miR-302b-5p, hsa-miR-548q, hsa-miR-3678-3p,
hsa-miR-3163, hsa-miR-502-5p, hsa-miR-4323, hsa-miR-6847-3p, hsa-miR-3136-5p, hsa-miR-30a-5p, hsa-miR-7855-5p, hsa-miR-5000-5p, hsa-miR-2467-5p, hsa-miR-4504, hsa-miR-409-5p, hsa-miR-4494, hsa-miR-7515, hsa-miR-29c-5p, hsa-miR-6768-3p, hsa-miR-3162-3p, hsa-miR-921, hsa-miR-6762-5p, hsa-miR-612, hsa-miR-2052, hsa-miR-6808-5p, hsa-miR-412-3p, hsa-miR-598-5p, hsa-miR-483-5p, hsa-miR-3622a-5p,
hsa-miR-7106-5p, hsa-miR-5587-3p, hsa-miR-4707-5p, hsa-miR-4701-3p, hsa-miR-6717-5p, hsa-miR-1233-5p, hsa-miR-6798-3p, hsa-miR-185-3p, hsa-miR-99a-5p, hsa-miR-1228-5p, hsa-miR-557, hsa-miR-181b-3p, hsa-miR-6740-3p, hsa-miR-664a-3p, hsa-miR-4708-3p, hsa-miR-6749-5p, hsa-miR-1538, hsa-miR-4713-3p, hsa-miR-519a-3p, hsa-miR-6895-5p, hsa-miR-4640-5p, hsa-miR-3908, hsa-miR-339-5p, hsa-miR-4727-3p, hsa-miR-4662b,
hsa-miR-4649-3p, hsa-miR-4665-5p, hsa-miR-6126, hsa-miR-7849-3p, hsa-miR-591, hsa-miR-3186-3p, hsa-miR-654-5p, hsa-miR-4742-5p, hsa-miR-1202, hsa-miR-4753-3p, hsa-miR-487a-3p, hsa-miR-105-5p, hsa-miR-548s, hsa-miR-7109-3p, hsa-miR-598-3p, hsa-miR-876-3p, hsa-miR-6797-5p, hsa-miR-6809-5p, hsa-miR-6816-5p, hsa-miR-4652-5p, hsa-miR-5579-5p, hsa-miR-6837-5p, hsa-miR-6831-5p, hsa-miR-4639-3p, hsa-miR-3065-3p,
hsa-miR-3689a-5p, hsa-miR-6818-3p, hsa-miR-3622b-3p, hsa-miR-875-5p, hsa-miR-561-5p, hsa-miR-583, hsa-miR-3189-3p, hsa-miR-597-5p, hsa-miR-548as-5p, hsa-miR-6506-5p, hsa-miR-3165, hsa-miR-6859-5p, hsa-miR-520d-5p, hsa-miR-548y, hsa-miR-5708, hsa-miR-548aw, hsa-miR-920, hsa-miR-4288, hsa-miR-184, hsa-miR-1909-5p, hsa-miR-3185, hsa-miR-618, hsa-miR-1295a, hsa-miR-3177-3p, hsa-miR-6819-3p,
hsa-miR-4690-3p, hsa-miR-5700, hsa-miR-144-5p, hsa-miR-1302, hsa-miR-6510-5p, hsa-miR-101-3p, hsa-miR-513a-5p, hsa-miR-509-3-5p, hsa-miR-6739-5p, hsa-miR-3122, hsa-miR-4753-5p, hsa-miR-548aq-3p, hsa-miR-6132, hsa-miR-143-5p, hsa-miR-6874-3p, hsa-miR-8079, hsa-miR-3654, hsa-miR-141-3p, hsa-miR-6809-3p, hsa-miR-3126-5p, hsa-miR-875-3p, hsa-miR-517-5p, hsa-miR-766-5p, hsa-miR-548v, hsa-miR-129-2-3p,
hsa-miR-1279, hsa-miR-539-5p, hsa-miR-4654, hsa-miR-3196, hsa-miR-4707-3p, hsa-miR-2861, hsa-miR-1322, hsa-miR-6773-5p, hsa-miR-3943, hsa-miR-6837-3p, hsa-miR-6887-3p, hsa-miR-802, hsa-miR-7153-5p, hsa-miR-4723-3p, hsa-miR-5699-5p, hsa-miR-4434, hsa-miR-6759-5p, hsa-miR-3691-3p, hsa-miR-6769b-5p, hsa-miR-6849-5p, hsa-miR-3674, hsa-miR-6732-3p, hsa-miR-5692c, hsa-miR-4703-5p, hsa-miR-29c-3p,
hsa-miR-4725-5p, hsa-miR-1225-3p, hsa-miR-203a-5p, hsa-miR-1271-5p, hsa-miR-4666a-3p, hsa-miR-7151-3p, hsa-miR-4638-5p, hsa-miR-4497, hsa-miR-5705, hsa-miR-192-5p, hsa-miR-1292-5p, hsa-miR-125b-5p, hsa-miR-574-3p, hsa-miR-6729-5p, hsa-miR-99b-3p, hsa-miR-3138, hsa-miR-6502-3p, hsa-miR-6512-5p, hsa-miR-552-5p, hsa-miR-1343-3p, hsa-miR-5588-5p, hsa-miR-3606-3p, hsa-miR-5089-5p, hsa-miR-302f, hsa-miR-891b,
hsa-miR-212-3p, hsa-miR-1911-3p, hsa-miR-323a-3p, hsa-miR-6763-3p, hsa-miR-3189-5p, hsa-miR-649, hsa-miR-6758-3p, hsa-miR-6715a-3p, hsa-miR-4477a, hsa-miR-638, hsa-miR-7162-5p, hsa-miR-6726-3p, hsa-miR-298, hsa-miR-203a-3p, hsa-miR-4460, hsa-miR-4330, hsa-miR-2115-5p, hsa-miR-345-5p, hsa-miR-92b-3p, hsa-miR-8071, hsa-miR-4255, hsa-miR-641, hsa-miR-3620-3p, hsa-miR-548an, hsa-miR-4475,
hsa-miR-3118, hsa-miR-5697, hsa-miR-6839-3p, hsa-miR-1226-3p, hsa-miR-7854-3p, hsa-miR-99b-5p, hsa-miR-6829-3p, hsa-miR-502-3p, hsa-miR-24-1-5p, hsa-miR-27a-3p, hsa-miR-4308, hsa-miR-5192, hsa-miR-497-3p, hsa-miR-6722-5p, hsa-miR-4639-5p, hsa-miR-4261, hsa-miR-4293, hsa-let-7a-5p, hsa-miR-3622b-5p, hsa-miR-4666b, hsa-miR-6078, hsa-miR-4436b-3p, hsa-miR-4426, hsa-miR-6715b-5p, hsa-miR-4728-5p,
hsa-miR-6771-3p, hsa-miR-8075, hsa-miR-1249-3p, hsa-miR-5006-5p, hsa-miR-548aj-5p, hsa-miR-524-3p, hsa-miR-607, hsa-miR-1231, hsa-miR-4443, hsa-miR-8485, hsa-miR-5693, hsa-miR-6815-5p, hsa-miR-6816-3p, hsa-miR-648, hsa-miR-450b-3p, hsa-miR-580-5p, hsa-miR-3670, hsa-miR-4435, hsa-miR-6735-3p, hsa-miR-6798-5p, hsa-miR-7157-5p, hsa-miR-3171, hsa-miR-3682-3p, hsa-miR-1208, hsa-miR-6737-5p,
hsa-miR-6882-5p, hsa-miR-6879-3p, hsa-miR-4535, hsa-miR-378g, hsa-miR-6808-3p, hsa-miR-107, hsa-miR-10a-3p, hsa-miR-580-3p, hsa-miR-1324, hsa-miR-5680, hsa-miR-6838-3p, hsa-miR-4710, hsa-miR-106a-3p, hsa-miR-6744-3p, hsa-miR-4485-5p, hsa-miR-7108-5p, hsa-miR-664b-5p, hsa-miR-629-3p, hsa-miR-6743-3p, hsa-miR-507, hsa-let-7i-5p, hsa-miR-6074, hsa-miR-2467-3p, hsa-miR-5003-3p, hsa-miR-3685,
hsa-miR-670-3p, hsa-miR-6875-5p, hsa-miR-3152-3p, hsa-miR-126-5p, hsa-miR-92a-3p, hsa-miR-506-3p, hsa-miR-32-5p, hsa-miR-942-3p, hsa-miR-6778-3p, hsa-miR-1200, hsa-miR-6817-5p, hsa-miR-376c-5p, hsa-miR-3132, hsa-miR-224-3p, hsa-miR-26a-5p, hsa-miR-550b-2-5p, hsa-miR-4318, hsa-miR-548av-5p, hsa-miR-6828-5p, hsa-miR-371b-5p, hsa-miR-615-3p, hsa-miR-613, hsa-miR-6507-5p, hsa-miR-4289, hsa-miR-512-5p,
hsa-miR-324-5p, hsa-miR-9500, hsa-miR-3916, hsa-miR-1180-3p, hsa-miR-3190-3p, hsa-miR-138-5p, hsa-miR-651-3p, hsa-miR-329-5p, hsa-miR-452-5p, hsa-miR-489-3p, hsa-miR-23a-5p, hsa-miR-548au-3p, hsa-miR-6764-5p, hsa-miR-5583-3p, hsa-miR-6780b-5p, hsa-miR-7107-5p, hsa-miR-142-3p, hsa-miR-6833-3p, hsa-miR-4648, hsa-miR-627-5p, hsa-miR-3677-5p, hsa-miR-520d-3p, hsa-miR-4645-3p, hsa-miR-4533, hsa-miR-760,
hsa-miR-4316, hsa-miR-196a-5p, hsa-miR-4804-3p, hsa-miR-4657, hsa-miR-4680-3p, hsa-miR-3164, hsa-miR-3157-3p, hsa-miR-7848-3p, hsa-miR-1284, hsa-miR-4763-5p, hsa-miR-485-5p, hsa-miR-4536-5p, hsa-miR-885-5p, hsa-miR-663b, hsa-miR-608, hsa-miR-3692-5p, hsa-miR-609, hsa-miR-652-3p, hsa-miR-3156-5p, hsa-miR-202-5p, hsa-miR-4798-5p, hsa-miR-2114-3p, hsa-miR-650, hsa-miR-372-5p, hsa-miR-216a-3p,
hsa-miR-548bb-3p, hsa-miR-519a-5p, hsa-miR-8087, hsa-miR-6834-5p, hsa-miR-6853-5p, hsa-miR-513b-3p, hsa-miR-6772-5p, hsa-miR-7154-3p, hsa-miR-197-5p, hsa-miR-6071, hsa-miR-6813-3p, hsa-miR-378e, hsa-miR-487b-3p, hsa-miR-422a, hsa-miR-181b-2-3p, hsa-miR-516a-3p, hsa-let-7f-5p, hsa-miR-6741-3p, hsa-miR-6856-3p, hsa-miR-3180, hsa-miR-3145-5p, hsa-miR-4433b-3p, hsa-miR-8052, hsa-miR-4310, hsa-miR-4727-5p,
hsa-miR-423-5p, hsa-miR-6752-5p, hsa-miR-5187-3p, hsa-miR-6880-5p, hsa-miR-98-5p, hsa-miR-6864-5p, hsa-miR-548ae-3p, hsa-miR-299-3p, hsa-miR-4451, hsa-miR-6750-3p, hsa-miR-6802-5p, hsa-miR-6753-5p, hsa-miR-4745-3p, hsa-miR-6085, hsa-miR-25-5p, hsa-miR-646, hsa-miR-19b-3p, hsa-miR-3179, hsa-miR-3155b, hsa-miR-4256, hsa-miR-6870-3p, hsa-miR-6851-5p, hsa-miR-17-3p, hsa-miR-6757-3p, hsa-miR-183-3p,
hsa-miR-876-5p, hsa-miR-4658, hsa-miR-770-5p, hsa-miR-5011-5p, hsa-miR-200b-5p, hsa-miR-6716-5p, hsa-miR-4670-5p, hsa-miR-196a-3p, hsa-miR-378i, hsa-miR-451b, hsa-miR-21-5p, hsa-miR-6134, hsa-miR-645, hsa-miR-4279, hsa-miR-934, hsa-miR-625-5p, hsa-miR-3649, hsa-miR-6750-5p, hsa-miR-3150b-3p, hsa-miR-1257, hsa-miR-124-3p, hsa-miR-4760-3p, hsa-miR-548t-3p, hsa-miR-584-3p, hsa-miR-4757-5p,
hsa-miR-8072, hsa-miR-1289, hsa-miR-7153-3p, hsa-miR-4671-3p, hsa-miR-219a-5p, hsa-miR-6081, hsa-miR-711, hsa-miR-4647, hsa-miR-494-3p, hsa-miR-6862-5p, hsa-miR-6885-3p, hsa-miR-3141, hsa-miR-6767-5p, hsa-miR-361-3p, hsa-miR-877-3p, hsa-miR-4507, hsa-miR-367-5p, hsa-miR-6847-5p, hsa-miR-1266-5p, hsa-miR-604, hsa-miR-550a-3-5p, hsa-miR-2278, hsa-miR-5692b, hsa-miR-1539, hsa-miR-8084,
hsa-miR-4432, hsa-miR-3619-5p, hsa-miR-550a-5p, hsa-miR-4800-5p, hsa-miR-3920, hsa-miR-4677-5p, hsa-miR-7112-3p, hsa-miR-6738-3p, hsa-miR-3125, hsa-miR-4275, hsa-miR-3646, hsa-miR-4516, hsa-miR-548g-3p, hsa-miR-3074-3p, hsa-miR-152-3p, hsa-miR-6795-3p, hsa-miR-3180-3p, hsa-miR-1297, hsa-miR-3668, hsa-miR-6796-3p, hsa-miR-5589-5p, hsa-miR-19a-5p, hsa-miR-767-5p, hsa-miR-543, hsa-miR-6854-5p,
hsa-miR-3926, hsa-miR-381-3p, hsa-miR-4503, hsa-miR-486-5p, hsa-miR-4638-3p, hsa-miR-3191-3p, hsa-miR-6840-3p, hsa-miR-378f, hsa-miR-4679, hsa-miR-147a, hsa-miR-302e, hsa-miR-6826-3p, hsa-miR-6873-5p, hsa-miR-1825, hsa-miR-450b-5p, hsa-miR-563, hsa-miR-520a-5p, hsa-miR-570-3p, hsa-miR-7844-5p, hsa-miR-7976, hsa-miR-5001-3p, hsa-miR-5197-5p, hsa-miR-1185-1-3p, hsa-miR-6791-3p, hsa-miR-571,
hsa-miR-5006-3p, hsa-miR-647, hsa-miR-301b-5p, hsa-miR-6724-5p, hsa-miR-363-5p, hsa-miR-6735-5p, hsa-miR-4476, hsa-miR-6774-5p, hsa-miR-623, hsa-miR-6090, hsa-miR-4421, hsa-miR-3144-3p, hsa-miR-4724-3p, hsa-miR-3192-5p, hsa-miR-378j, hsa-miR-4642, hsa-miR-942-5p, hsa-miR-5695, hsa-miR-6720-3p, hsa-miR-432-3p, hsa-let-7c-5p, hsa-miR-4643, hsa-miR-6508-3p, hsa-miR-1273h-3p, hsa-miR-4274,
hsa-miR-606, hsa-miR-6765-5p, hsa-miR-5195-5p, hsa-miR-885-3p, hsa-miR-6833-5p, hsa-miR-4481, hsa-miR-4737, hsa-miR-525-5p, hsa-miR-6719-3p, hsa-miR-513c-5p, hsa-miR-1258, hsa-miR-4634, hsa-miR-1182, hsa-miR-522-5p, hsa-miR-3911, hsa-miR-1255a, hsa-miR-892b, hsa-miR-545-3p, hsa-miR-4433a-5p, hsa-miR-8060, hsa-miR-3686, hsa-miR-4668-5p, hsa-miR-4418, hsa-miR-3945, hsa-miR-513c-3p,
hsa-miR-1267, hsa-miR-8061, hsa-miR-5047, hsa-miR-3621, hsa-miR-504-5p, hsa-miR-4684-5p, hsa-miR-4640-3p, hsa-miR-628-5p, hsa-miR-6767-3p, hsa-miR-759, hsa-miR-9-3p, hsa-miR-550a-3p, hsa-miR-3144-5p, hsa-miR-1227-3p, hsa-miR-3150a-5p, hsa-miR-136-3p, hsa-miR-1292-3p, hsa-miR-377-3p, hsa-miR-6825-5p, hsa-miR-6835-5p, hsa-miR-4429, hsa-miR-1238-3p, hsa-miR-337-3p, hsa-miR-6840-5p, hsa-miR-410-3p,
hsa-miR-8076, hsa-miR-548ar-3p, hsa-miR-134-3p, hsa-miR-188-5p, hsa-miR-642a-3p, hsa-miR-4697-3p, hsa-miR-4719, hsa-miR-4505, hsa-miR-4309, hsa-miR-892a, hsa-miR-6771-5p, hsa-miR-1226-5p, hsa-miR-4722-5p, hsa-miR-4469, hsa-miR-7151-5p, hsa-miR-660-3p, hsa-miR-6794-3p, hsa-miR-5582-3p, hsa-miR-4802-3p, hsa-miR-6894-5p, hsa-miR-8080, hsa-miR-6843-3p, hsa-miR-1288-3p, hsa-miR-7850-5p, hsa-miR-924,
hsa-miR-6830-5p, hsa-miR-504-3p, hsa-miR-6846-3p, hsa-miR-3689c, hsa-miR-3160-3p, hsa-miR-4773, hsa-miR-514a-3p, hsa-miR-149-5p, hsa-miR-4301, hsa-miR-6755-3p, hsa-miR-320c, hsa-miR-519e-3p, hsa-miR-193a-3p, hsa-miR-576-3p, hsa-miR-20a-3p, hsa-miR-3177-5p, hsa-miR-3960, hsa-miR-409-3p, hsa-miR-4712-5p, hsa-miR-6797-3p, hsa-miR-548aj-3p, hsa-miR-6502-5p, hsa-miR-6774-3p, hsa-miR-4537, hsa-miR-663a,
hsa-miR-6789-5p, hsa-miR-7152-5p, hsa-miR-8070, hsa-miR-6504-3p, hsa-miR-3714, hsa-miR-516b-5p, hsa-miR-421, hsa-miR-4675, hsa-miR-1304-3p, hsa-miR-548ax, hsa-miR-7110-3p, hsa-miR-605-5p, hsa-miR-6812-5p, hsa-miR-4744, hsa-miR-4803, hsa-miR-6770-5p, hsa-miR-4526, hsa-miR-16-1-3p, hsa-miR-378a-5p, hsa-miR-525-3p, hsa-miR-485-3p, hsa-miR-4734, hsa-miR-204-3p, hsa-miR-361-5p, hsa-miR-1247-5p,
hsa-miR-6748-5p, hsa-miR-548g-5p, hsa-miR-665, hsa-miR-454-5p, hsa-miR-4801, hsa-miR-4328, hsa-miR-4441, hsa-miR-7113-5p, hsa-miR-10b-5p, hsa-miR-6865-3p, hsa-miR-96-3p, hsa-miR-6857-3p, hsa-miR-4303, hsa-miR-6855-5p, hsa-miR-1915-3p, hsa-miR-548ag, hsa-miR-4755-3p, hsa-miR-32-3p, hsa-miR-122-5p, hsa-miR-216b-5p, hsa-miR-1323, hsa-miR-3936, hsa-miR-548j-5p, hsa-miR-544a, hsa-miR-4729,
hsa-miR-6849-3p, hsa-miR-1914-3p, hsa-miR-4700-3p, hsa-miR-658, hsa-miR-147b-3p, hsa-miR-3149, hsa-miR-6127, hsa-miR-548aa, hsa-miR-4495, hsa-miR-3147, hsa-miR-548f-5p, hsa-miR-532-5p, hsa-miR-181a-5p, hsa-let-7f-1-3p, hsa-miR-7156-5p, hsa-miR-7160-5p, hsa-miR-21-3p, hsa-miR-519c-5p, hsa-miR-548ad-3p, hsa-miR-4433a-3p, hsa-miR-3153, hsa-miR-4661-3p, hsa-miR-4726-5p, hsa-miR-4713-5p, hsa-miR-5701,
hsa-miR-4673, hsa-miR-3150a-3p, hsa-miR-374c-5p, hsa-miR-614, hsa-miR-8053, hsa-miR-548a-5p, hsa-miR-145-5p, hsa-miR-518c-5p, hsa-miR-596, hsa-miR-5583-5p, hsa-miR-1296-3p, hsa-miR-6788-3p, hsa-miR-3143, hsa-miR-548ae-5p, hsa-miR-122-3p, hsa-miR-6832-3p, hsa-miR-489-5p, hsa-miR-6748-3p, hsa-miR-1912-3p, hsa-miR-28-5p, hsa-miR-5591-5p, hsa-miR-6070, hsa-miR-6130, hsa-miR-1228-3p, hsa-miR-627-3p,
hsa-miR-3166, hsa-miR-181c-3p, hsa-miR-501-3p, hsa-miR-4750-3p, hsa-miR-377-5p, hsa-let-7c-3p, hsa-miR-3617-5p, hsa-miR-3614-3p, hsa-miR-629-5p, hsa-miR-5691, hsa-miR-643, hsa-miR-1252-3p, hsa-miR-7156-3p, hsa-miR-130a-3p, hsa-miR-526b-3p, hsa-miR-6514-3p, hsa-miR-424-3p, hsa-miR-3184-3p, hsa-miR-148a-5p, hsa-miR-526b-5p, hsa-miR-874-3p, hsa-miR-519b-3p, hsa-miR-181d-5p, hsa-miR-6778-5p, hsa-miR-221-3p,
hsa-miR-450a-1-3p, hsa-miR-4747-5p, hsa-miR-34c-5p, hsa-miR-4778-3p, hsa-miR-1278, hsa-miR-196b-5p, hsa-miR-3117-5p, hsa-miR-6792-5p, hsa-miR-3918, hsa-miR-6892-5p, hsa-miR-4708-5p, hsa-miR-548ao-5p, hsa-miR-5704, hsa-miR-6852-5p, hsa-miR-4483, hsa-miR-1179, hsa-miR-7114-3p, hsa-miR-634, hsa-miR-6877-3p, hsa-miR-4273, hsa-miR-1178-3p, hsa-miR-200a-5p, hsa-miR-181b-5p, hsa-miR-6871-5p, hsa-miR-518f-3p,
hsa-miR-6889-5p, hsa-miR-6855-3p, hsa-miR-499a-3p, hsa-miR-4732-3p, hsa-miR-5090, hsa-miR-3121-3p
